Organism: Homo sapiens
Source: Enrichr library DepMap CRISPR GeneDependency CellLines 2023
Set type: genes whose CRISPR knockout reduces the fitness of a cancer cell line
Resource: https://depmap.org/

Genes (467):
COA6, MED23, MRPS9, FAM50A, VPS54, SMARCC1, HSD17B12, ZMYND8, IBA57, HUS1, MRPL3, DCPS, PTBP1, COQ5, SLX4, EMC4, CHTF18, ELOF1, LCE1B, TUBD1, MXRA7, VPS39, CASC3, FANCD2, SLC16A5,
PIM2, CWC25, MED10, NSUN4, SMARCA4, GLRX3, MLX, UQCRQ, LAMTOR4, LAMTOR1, FBLIM1, AHCYL1, STAMBP, KIF14, RRP36, HNRNPA1, MDH2, MRPL22, COA7, KPNA4, POU2AF1, EP300, TAFAZZIN, KDM5C, ATIC,
UBE2V1, LIAS, SFTA2, GOT2, CENPO, ATRX, CS, DPY30, MED15, KRTAP5-1, AK2, CRYGD, C9orf78, ANKRD49, MRM2, DSCC1, HSD17B10, FBXO11, CHCHD3, FDFT1, USP14, SLC20A1, COQ2, MED24, MRPS17,
HCCS, PET117, IMMT, AKTIP, PGLS, KAT2A, ACACA, BAZ1B, SPAG5, BRCA2, MBNL1, NSMCE1, COXFA4, DICER1, ORC3, DNAJC7, RANBP1, FARS2, KDM8, CARM1, SLC25A51, PRPF39, IRS2, RPRD1B, PTTG1,
CEP55, MRPL12, MIPEP, RFK, AASDHPPT, SDHB, ADAT2, MYBL2, TUBE1, DOLK, SSH2, MON2, TPRKB, ACTR5, ENO1, GJA3, FOXO1, TWNK, GCSH, CENPP, GADD45GIP1, TKT, HMBS, HEMK2, MRPL13,
SEPSECS, OR10A4, LGALS9, RNASEH2C, MRPS15, DROSHA, GLS, TSFM, LRP8, UQCRB, FLI1, DNLZ, TAF4, USP18, EBF1, COX16, CHKA, COX14, TCF3, HSP90AA1, SLC2A1, VPS53, PPCDC, SLC25A26, STK11,
ALAS1, LIPT1, MRPS33, PPA2, MCMBP, NDE1, QRSL1, GOLGA6B, DPH5, RAB6A, MRPL16, NXT1, COX6C, CUL2, SEPHS2, ZNF273, MRPS26, CMC1, STEAP3, MRPL58, ADAT3, GCLC, ERAL1, ZNF143, RTTN,
HARS2, SETDB1, GSS, TAF6L, ATP5MG, SCO2, GFM1, TRMT6, ZNF217, CIAO2A, CEND1, TTC7A, TUFM, SIGLEC11, SH3GL1, MRE11, CBX1, MRPL40, PDSS1, BRI3, DDX39A, RHOA, COX11, NAMPT, UGP2,
MED7, TSEN34, KRTAP10-9, RAB10, TADA1, WDR4, EEFSEC, TXNRD1, VMA21, HJV, FLVCR1, LIG1, MTHFD1, COQ3, MRPL20, TADA3, SDHAF1, MRPL17, ERCC1, KPNA2, DPH6, MRPS31, SNRPA, VPS36, PAX5,
YWHAG, COX4I1, ZRANB2, IRF4, MRPL51, ARID2, PRAMEF18, SPTSSA, UROS, MRPS18B, MRPL23, DLD, DYRK1A, METTL1, TEFM, TEDC1, NDUFB8, LAGE3, AURKAIP1, HLA-C, TRMT61A, MRPL46, SLF1, KDSR, NDUFA13,
RFWD3, GPR137, FPGS, SLC19A1, SLC25A1, TMX2, KXD1, CCDC106, VEZT, MTFMT, GEN1, TADA2A, THAP12, CLK2, ARF1, H2BC3, FH, BCS1L, PNKP, COX10, NAA35, MRPS25, RCC1L, FLII, AIFM1,
MMGT1, PFAS, SLC7A1, IPPK, KCNJ9, CDIN1, CARS2, CNN2, DDX28, TAF13, SLC4A7, LARS2, SLC25A38, PDCD5, PPCS, TRNAU1AP, ATP1B3, PRDM10, MRPL24, CDS2, GET1, NARS2, GATC, CCND3, GLRX5,
FASTKD5, UBA5, GATB, ZNF236, KRTAP5-3, SSBP1, WDR48, ATP5ME, PRAMEF20, RGP1, IMPDH2, DHX30, RRAGA, ARHGAP11A, HDAC1, GOLGA6D, POLR1G, ALDOC, POLG2, VPS16, MRPL14, RARS2, MTCH2, WARS2, ATP5PF,
TRMT10C, KEAP1, CLDN6, RCN1, SSX5, PSTK, MRPS27, MRPL19, DARS2, EIF5AL1, OXSM, THOC6, MRPL47, PI4KB, DLST, PRRC2A, HIF1AN, RABIF, MRPL15, AP3B1, RTRAF, CCDC137, PARS2, COX15, MRPS2,
GFM2, SDHAF2, PDCD6, NDUFB5, CCDC12, METTL17, JMJD6, UFL1, XRCC1, COASY, DRAP1, TFB1M, GART, SLC1A5, COX5B, ERCC4, SRM, CEP43, CIT, CAD, MRPL18, COA3, NMNAT1, ENPP7, MTRF1L,
MRPS28, MRPS7, GCN1, EMC1, G6PD, GOLGA8R, ANKRD65, DAZAP1, MIMS1, INTS14, GUCA2A, SKIC2, NDUFAF3, LENG1, RNASEH2A, RPIA, MRPL28, VPS52, HAPLN2, MED16, NDUFS2, ITPK1, MAPK6, VTI1B, EMC6,
PDSS2, HNRNPA2B1, TNPO1, RCOR1, CTAGE9, C1QBP, TOMM70, SPTLC2, OR10H5, FANCI, OR1E2, MICOS10, ASPM, CYC1, SPATA31A7, TRUB2, MRPS6, CEP85, INTS13, DHODH, CHTF8, ALAD, YEATS2, ATAD5, TADA2B,
MRPL11, GMNN, UTP14A, NDUFA2, TAF5L, PYM1, PET100, CDK6, EFR3A, DPH2, ISCA1, ASCC3, ADSS2, EARS2, NDUFV1, MRPS35, MEN1, ZNF479, TNNT2, MRPL48, GPATCH1, UMPS, COA5, RPP25L, BLTP2,
MRPL2, SMS, LYPLA2, YME1L1, PLEKHM1, AARS2, DHX35, XRCC2, UQCR10, MED19, SDHA, GPI, CMIP, STRIP1, POLG, CPOX, MYB

Gene list: TANOUE
